Organism: Homo sapiens
Source: Enrichr library DSigDB
Set type: genes related to a drug: targets, kinase assay hits, perturbation signatures and literature links
Resource: http://tanlab.ucdenver.edu/DSigDB/DSigDBv1.0/

Genes (28):
UGT1A7, BCL2, MAPT, UGT1A1, ABCC1, SMN2, BAX, CYP1A1, UGT1A9, NFE2L2, EPO, AHR, ABCB1, ESR2, NR5A1, CYP1A2, CASP8, HSD17B10, ESR1, CYP1B1, UGT1A10, HIF1A, ABCC2, CASP3, UGT1A8,
NR0B1, CASP9, SMN1

Set: formononetin CTD 00000369
